Organism: Homo sapiens
Source: miEAA, miRTarBase mature

microRNAs (1):
hsa-miR-1-3p

microRNA set: MAGEB3
